Organism: Homo sapiens
Source: Enrichr library BioPlex 2017
Set type: proteins that physically interact with the named protein or belong to its complex
Resource: http://bioplex.hms.harvard.edu/

Genes (18):
GPD2, CABS1, BCL2L14, GATA2, PTGR3, CRTAC1, TRAPPC5, TBC1D14, CCDC102B, TRAPPC2, GRAMD1B, TRAPPC1, KANK4, LGALS3BP, GLB1, STMN4, BTBD1, RAB30

Gene list: TRAPPC10
